Phenotype: abnormal cell shape
Species: Drosophila melanogaster
Database: FlyBase phenotype annotations (phenotypic class, or the anatomical structure affected)
Description: Phenotype that is any abnormality in the shape (PATO:0000052) of some cell compared to wild-type.
Identifier: FBcv:0000429
Synonyms: cell shape defective
Parent terms: is a phenotype
Aspect: phenotypic class

Genes whose perturbation gives this phenotype (114):
- Cul4 (Cullin 4): Cul4<L2-1> (somatic clone) PMID:19531585; Cul4<JJ11> (larval stage) PMID:31170139; Cul4<G1-3> (larval stage) PMID:31170139
- ds (dachsous): ds<D36> (somatic clone)
- LanB1 (LanB1): LanB1<KG03456> (P-stage, somatic clone) PMID:39226305
- Mmp2 (Matrix metalloproteinase 2): Mmp2<W307stop> (embryonic stage) PMID:28192468
- arm (armadillo): arm<3> PMID:15479740
- btsz (bitesize): btsz<K13-4> (embryonic stage) PMID:19064711
- gl (glass): gl<60j> PMID:26952983
- Abl (Abl tyrosine kinase): Abl<4> (embryonic stage) PMID:33627133
- mxc (multi sex combs): mxc<1> (larval stage) PMID:37626857
- pnut (peanut): pnut<XP> (embryonic stage, germline clone) PMID:37804533
- Dhc64C (Dynein heavy chain 64C): Dhc64C<4-19> (adult stage, somatic clone) PMID:18208331; Dhc64C<N22-1> (adult stage, somatic clone) PMID:18208331; Dhc64C<Q43-4> (adult stage, somatic clone) PMID:18208331; 1 more
- wg (wingless): wg<l-12> (embryonic stage, temperature conditional) PMID:26983369; wg<UAS.cUa> (somatic clone) PMID:16452097; wg<l-17> (pupal stage, somatic clone) PMID:20140910
- DCTN1-p150 (Dynactin 1, p150 subunit): DCTN1-p150<K194> (adult stage, somatic clone) PMID:18208331
- svp (seven up): svp<1> (embryonic stage) PMID:26983369
- pio (piopio): pio<17C> (embryonic stage) PMID:37872795
- crb (crumbs): crb<11A22> (embryonic stage) PMID:23525000; crb<11A22> (adult stage) PMID:22608020
- Blimp-1 (Blimp-1): Blimp-1<KG09531> (embryonic stage 17) PMID:26836303
- sktl (skittles): sktl<M5> (somatic clone) PMID:24768049
- trol (terribly reduced optic lobes): trol<JO271.49> (larval stage) PMID:36343860
- InR (Insulin-like receptor): InR<574> (somatic clone, third instar larval stage) PMID:30735663
- RhoGAP71E (Rho GTPase activating protein at 71E): RhoGAP71E<j6B9> (adult stage, somatic clone) PMID:38126997
- DAAM (Dishevelled Associated Activator of Morphogenesis): DAAM<Ex4> (embryonic stage) PMID:35563844
- foi (fear-of-intimacy): foi<C887> (embryonic stage, recessive) PMID:27068109; foi<C153> (embryonic stage) PMID:27068109
- robo1 (roundabout 1): robo1<1> (embryonic stage) PMID:27618756
- asthmatic (asthmatic): asthmatic<1530> (somatic clone, third instar larval stage) PMID:30735663
- brm (brahma): brm<2> (recessive) PMID:21284845
- Src64B (Src oncogene at 64B): Src64B<Δ17> PMID:15979065
- CAP (CAP): CAP<49e> (embryonic stage) PMID:34323270
- Rok (Rho kinase): Rok<2> (somatic clone) PMID:17656094; Rok<2> (germline clone) PMID:16887114; Rok<unspecified> PMID:16123312
- sle (slender lobes): sle<057> (oogenesis, oogenesis) PMID:15848394
- kkv (krotzkopf verkehrt): kkv<1> (embryonic stage 17) PMID:26836303
- mahj (mahjong): mahj<1> (larval stage) PMID:31170139
- RabX1 (RabX1): RabX1<KG06805> (adult stage, female, somatic clone) PMID:26960923; RabX1<KG06805> (adult stage, female) PMID:26960923
- abd-A (abdominal A): abd-A<MX1> (embryonic stage) PMID:26983369
- scrib (scribble): scrib<673> (larval stage, recessive) PMID:15611336
- ed (echinoid): ed<1X5> (somatic clone, third instar larval stage) PMID:31353315; ed<1X5> (somatic clone) PMID:15809032; ed<1X5> (cell autonomous, somatic clone) PMID:21795280; 3 more
- cno (canoe): cno<ΔDIL.GFP> (P-stage) PMID:38323935; cno<R2> PMID:21508316
- zip (zipper): zip<1> PMID:16890930
- Btk (Bruton tyrosine kinase): Btk<fic-P> PMID:25803041
- Patronin (patronin): Patronin<c9-c5> (larval stage, somatic clone) PMID:30920370; Patronin<c9-c5> (pupal stage, somatic clone) PMID:30920370; Patronin<k07433> (pupal stage, somatic clone) PMID:30920370
- form3 (formin 3): form3<1> (embryonic stage) PMID:35563844; form3<MI08774-GFSTF.2> (larval stage) PMID:40084430
- N (Notch): N<l1N-ts1> (heat sensitive) PMID:16049109; N<55e11> (somatic clone, third instar larval stage) PMID:21146517; N<l1N-ts1> (somatic clone) PMID:16452097
- E2f1 (E2F transcription factor 1): E2f1<rM729> (somatic clone, third instar larval stage) PMID:30735663
- apn (apnoia): apn<1> (second instar larval stage) PMID:30645584
- chic (chickadee): chic<01320> PMID:19064711; chic<221> PMID:19064711
- par-6 (par-6): par-6<Δ226> (P-stage, dominant) PMID:25843034
- pic (piccolo): pic<HK-2-3> (larval stage) PMID:31170139; pic<HK-2-3> (larval stage, somatic clone) PMID:31170139; pic<W197> (larval stage, somatic clone) PMID:31170139; 1 more
- Tb (Tubby): Tb<1> (larval stage) PMID:33292106
- kel (kelch): kel<DE1> PMID:15979065
- Vha13 (Vacuolar H[+] ATPase 13kD subunit): Vha13<cnj-356> (somatic clone, third instar larval stage) PMID:25977367
- robo2 (roundabout 2): robo2<lea-2> (embryonic stage) PMID:27618756
- Arts (Artemis): Arts<null1> (oogenesis, oogenesis) PMID:29459709
- Wnt4 (Wnt oncogene analog 4): Wnt4<EMS23> PMID:26994311
- TwdlL (TweedleL): TwdlL<93> (larval stage) PMID:33292106
- Zif (Zinc-finger protein): Zif<1L15> (somatic clone, third instar larval stage) PMID:30735663; Zif<742> (somatic clone, third instar larval stage) PMID:30735663; Zif<1106> (somatic clone, third instar larval stage) PMID:30735663
- mys (myospheroid): mys<1> (P-stage, cell autonomous, somatic clone) PMID:39226305; mys<11> (somatic clone) PMID:19903692
- ft (fat): ft<422> (somatic clone) PMID:16452097
- ttk (tramtrack): ttk<1e11> (somatic clone) PMID:19934014; ttk<twp> PMID:19934014
- salto (salto): salto<1> (spermatogenesis) PMID:30601696
- dia (diaphanous): dia<CA.UAS.Tag:HA> (extended germ band stage) PMID:19934015; dia<1> (embryonic stage) PMID:35563844
- Dredd (Death related ced-3/Nedd2-like caspase): Dredd<B118> (adult stage, conditional) PMID:22328149
- shg (shotgun): shg<1> (somatic clone) PMID:15809032; shg<UAS.cSa> (somatic clone) PMID:16452097; shg<g119> (recessive) PMID:15479740
- Optix (optix): Optix<1> (late third instar larval stage, somatic clone) PMID:25074684
- upd1 (unpaired 1): upd1<hs.PM> (oogenesis, oogenesis) PMID:11830571; upd1<YM55> (extended germ band stage) PMID:19934015
- Pka-C1 (Protein kinase, cAMP-dependent, catalytic subunit 1): Pka-C1<H2> (embryonic stage) PMID:34382936
- chinmo (Chronologically inappropriate morphogenesis): chinmo<1> (somatic clone) PMID:23185131
- PDZ-GEF (PDZ domain-containing guanine nucleotide exchange factor): PDZ-GEF<k13720> (somatic clone - Minute background, third instar larval stage) PMID:17846121; PDZ-GEF<k13720> (embryonic stage) PMID:17846121
- bor (belphegor): bor<1520> (somatic clone, third instar larval stage) PMID:30735663
- baz (bazooka): baz<4> PMID:19468069; baz<815-8> (somatic clone) PMID:24768049
- sli (slit): sli<2> (recessive) PMID:16888037; sli<2> (embryonic stage) PMID:27618756
- Myb (Myb oncogene-like): Myb<1> (pupal stage) PMID:12834870
- cnn (centrosomin): cnn<HK21> (pupal stage) PMID:30920370
- Myo31DF (Myosin 31DF): Myo31DF<L152> (embryonic stage) PMID:24800645
- Dora (Dorado): Dora<A> (P-stage, somatic clone) PMID:35940847
- bun (bunched): bun<unspecified> (somatic clone) PMID:16223477
- Rab11 (Rab11): Rab11<ΔFRT> (adult stage, female) PMID:26960923
- Dok (Downstream of kinase): Dok<PG155> (germline clone) PMID:16339186
- Nhe2 (Na[+]/H[+] hydrogen exchanger 2): Nhe2<null> (oogenesis, oogenesis) PMID:27821494
- RhoGAP19D (Rho GTPase activating protein at 19D): RhoGAP19D<unspecified> PMID:33646271
- Strip (Striatin interacting protein): Strip<jam> (third instar larval stage) PMID:31164352
- hop (hopscotch): hop<2> (extended germ band stage, germline clone) PMID:19934015
- Cdc42 (Cell division cycle 42): Cdc42<2> (oogenesis, oogenesis, somatic clone) PMID:33646271
- tws (twins): tws<j11C8> (somatic clone) PMID:19374896
- TSG101 (Tumor susceptibility gene 101): TSG101<2> (somatic clone, third instar larval stage) PMID:16256744
- p120ctn (p120 catenin): p120ctn<308> PMID:16207756
- trc (tricornered): trc<S066917a> (somatic clone) PMID:15591127
- Syx7 (Syntaxin 7): Syx7<1> (somatic clone) PMID:16258546
- dind (diamond): dind<Δ66> (clone of cells, female) PMID:37642208; dind<Δ9> (clone of cells, female) PMID:37642208
- RhoGEF2 (Rho guanine nucleotide exchange factor 2): RhoGEF2<e03784> (adult stage, somatic clone) PMID:38126997; RhoGEF2<1.1> PMID:16123312
- Sec24CD (Secretory 24CD): Sec24CD<IP> (first instar larval stage) PMID:20520821; Sec24CD<G200> (embryonic stage) PMID:22446736
- Axn (Axin): Axn<S044230> (oogenesis, oogenesis, somatic clone) PMID:12766776; Axn<S044230> (somatic clone, third instar larval stage) PMID:22359584
- RhoGEF3 (Rho guanine nucleotide exchange factor 3): RhoGEF3<KO> PMID:29101098
- Sp1 (Sp1): Sp1<HR> (prepupal stage) PMID:27578786
- run (runt): run<3> (embryonic stage 6) PMID:32169160
- Sec23 (Secretory 23): Sec23<9G> (first instar larval stage) PMID:20520821
- hoip (hoi-polloi): hoip<1> (embryonic stage) PMID:26293307
- Rho1 (Rho1): Rho1<rev220> PMID:16207756
- ena (enabled): ena<23> PMID:21508316; ena<GC5> (embryonic stage) PMID:33587326
- pyd (polychaetoid): pyd<B12> PMID:21508316
- Delta (delta): Delta<RevF10> (somatic clone, third instar larval stage) PMID:21146517
- Su(H) (Suppressor of Hairless): Su(H)<del47> (somatic clone, third instar larval stage) PMID:21146517
- Inx2 (Innexin 2): Inx2<G0016> PMID:15047872
- RanBPM (Ran-binding protein M): RanBPM<ΔN> PMID:18762575
- Vps28 (Vacuolar protein sorting 28): Vps28<k16503> (embryonic stage, germline clone) PMID:15728719
- Vha26 (Vacuolar H[+]-ATPase 26kD subunit): Vha26<okg-696> (somatic clone, third instar larval stage) PMID:25977367
- pygo (pygopus): pygo<S123> (pupal stage, somatic clone) PMID:20140910; pygo<S123> (somatic clone, third instar larval stage) PMID:20140910
- sgg (shaggy): sgg<M1-1> (oogenesis, oogenesis, somatic clone) PMID:12783796
- Snr1 (Snf5-related 1): Snr1<01319> (recessive) PMID:21284845
- fog (folded gastrulation): fog<RA67> (embryonic stage 11) PMID:28263180
- Vps25 (Vacuolar protein sorting 25): Vps25<A3> (oogenesis, oogenesis, somatic clone) PMID:16256743; Vps25<A3> (larval stage, somatic clone) PMID:16256743
- flw (flapwing): flw<1> (somatic clone) PMID:17656094; flw<6> PMID:17656094
- sqh (spaghetti squash): sqh<AX3> (somatic clone) PMID:17656094
- Pten (Phosphatase and tensin homolog): Pten<1> (somatic clone) PMID:23707736
- fu (fused): fu<52> (oogenesis, oogenesis) PMID:12163413
